Phenotype: Abnormal urine carbohydrate level
Species: Homo sapiens
Database: Human Phenotype Ontology gene annotations
Description: Any deviation from the normal concentration of a carbohydrate in the urine.
Identifier: HP:0031979
Parent terms: is a Abnormal urine metabolite level
Child terms with annotated genes: Oligosacchariduria (10); Galactosuria (5); Increased urinary sedoheptulose (1); Elevated urine L-xylulose level (1); Increased urinary glycerol (3); Decreased level of erythritol in urine (1); Increased level of D-threitol in urine (1); Increased level of galactitol in urine (2); Increased level of L-fucose in urine (16); Increased level of ribitol in urine (1); Increased level of ribose in urine (2); Increased level of xylitol in urine (1); Elevated urine trihydroxycholestanoic acid level (1); Elevated urine fructose level (1)

Genes with this phenotype in their diseases (2):
- DCXR (dicarbonyl and L-xylulose reductase): Pentosuria (ORPHA:2843, very frequent)
- KHK (ketohexokinase): Essential fructosuria (ORPHA:2056, very frequent)

Further genes annotated to more specific terms (38):
ACVR1B, APC, CASP10, ERBB2, FBP1, FGFR2, FOXP2, FUCA1, GAA, GALE, GALK1, GALT, GK, GLB1, GNPTAB, HEXB, IL1B, IL1RN, IRF1, KLF6, KRAS, KRT18, MAN2B1, MANBA, MUTYH,
NEU1, OCRL, PEX12, PIK3CA, RPIA, SHPK, SKIC3, SLC25A13, SMAD4, SNX14, STK11, TKT, TP53
